signal recognition particle binding
Caenorhabditis elegans, Gene Ontology annotations

Binding to a signal recognition particle.

Identifier: GO:0005047
Parent terms: is a ribonucleoprotein complex binding
Aspect: molecular function
Evidence codes: IBA biological aspect of ancestor; IEA electronic annotation; ISS sequence or structural similarity

Genes annotated directly (4):
- cup-2 (Derlin-1): enables, ISS; IBA
- der-2 (Derlin-2): enables, ISS; IBA
- F38A1.8 (SRP54-type proteins GTP-binding domain-containing protein): enables, IEA; IBA
- srpa-68 (Signal recognition particle subunit SRP68): enables, IEA; IBA
